GO term: substrate-dependent cell migration, cell contraction
Species: Rattus norvegicus
Database: Gene Ontology annotations
Description: The translocation of the cell body forward during cell migration, mediated by tractional force on its substrate and tension in the cortical cytoskeleton. Adhesions transmit propulsive forces and serve as traction points over which the cell moves.
Identifier: GO:0006932
Synonyms: substrate-bound cell migration, cell contraction
Parent terms: is a cytoplasmic actin-based contraction involved in cell motility; part of ameboidal-type cell migration; part of substrate-dependent cell migration
Aspect: biological process
Evidence codes: NAS non-traceable author statement

Genes annotated directly (1):
- Abcc9 (ATP binding cassette subfamily C member 9): involved in, NAS PMID:11967023
